Transcription factor: WIZ (WIZ zinc finger)
Species: Homo sapiens
Database: ChEA3 tissue library, heart
Content: genes co-expressed with the factor in samples of this tissue

Co-expressed genes (300):
RNF40, C1orf122, DVL2, FKRP, SSR4, TKFC, AP5B1, UFD1, PLD2, MAFG, BTN2A2, STXBP1, MAPK14, POLR3A, HIRIP3, ZNF365, LRRC4B, CELSR2, MCUR1, CHMP4C, TRIM61, TNFSF4, GLOD4, HDAC1, FTH1P20,
PTPRT, EEF1A1P29, VDAC1P2, CASP14, CTD-2161E19.1, CEP250, GAPDHS, LINS1, ZNF227, HEMK1, UBASH3B, SCAP, RORB, UBXN2B, STX12, ASPN, CTB-63M22.1, EPRS1, INO80C, NME7, DNAJC9, LIN37, ARL2, DPY19L3, C22orf39,
CROCCP3, DISP2, RAB14, RNF20, TUBGCP3, TBCEL, ZNF609, MRPL30, CASC3, KRR1, DNAJC7, DR1, C19orf47, ZNF587B, CCNL2, ALG10B, SSX2IP, CEP97, GABPA, TUSC3, GLO1, ZNF655, RALB, UBQLN1, CCNT1,
C2orf92, CTDSPL2, SNF8, PARVA, SNRPE, SLC7A2, MCM4, NPIPA1, DOCK1, CORO1C, MIEF1, HNRNPM, CHP1, AP2M1, LETMD1, ZFP90, FERMT2, SHMT2, SLC16A1, RPL23, MOB1A, ATP2B1, SMARCC2, MCM3, CTDSPL,
BIRC2, LRIG2, PPP4R2, PLEKHA5, JUN, PRRC2B, RFNG, CAMK2B, ZDHHC8, HELZ, NCKAP5L, TRA2B, SGSH, FAAP100, GIPC1, B4GALT2, ARID1B, LMF2, MLLT1, CANT1, LRFN3, ZNF512B, EFEMP2, SCAF1, SCAMP4,
TADA3, MAPK7, ENTREP3, PIK3R2, HPS1, PGAP6, TRAF7, EHD1, PCNX3, NRSN2, CIC, AGPAT1, OAZ1, SNAPC2, IFI27L1, PIGQ, GRINA, RARA, AP2A1, B3GAT3, SDF4, TEAD3, PGLS, ABHD12, YKT6,
MGAT4B, INF2, FBXW9, AGAP3, TMEM214, ARHGDIA, AKT1S1, C1orf159, AP2A2, ABCD1, SERINC1, PRAF2, NCDN, PIGS, SLC66A1, SYDE1, RBCK1, PLXNA1, MED15, SLC75A1, GPR108, LZTR1, ZC3H3, SLC38A10, TPD52L2,
RIC8A, SPHK2, ZNF319, GNB2, RPUSD1, ZNF580, BCAR1, KDELR1, GPR137, PTDSS2, TBC1D10B, SIGMAR1, MARVELD1, TMEM115, ATP13A1, KIFC2, IDUA, PACS1, AP5Z1, AP2S1, SCARF2, SLC35C1, YDJC, TRAPPC14, HNRNPD,
CD99, SLC39A7, TTYH3, MAP2K2, SBF2, RHBDD2, CRTC1, EIF3A, ZNF408, DBN1, PIP5K1C, CHPF, MOSPD3, LMAN2, TMEM184B, DDX49, TMED9, PLXNB2, ZNF598, GLI4, CEP170B, BOK, PPP6R1, YIF1B, CHMP1A,
ZYX, GAA, KLF16, CSNK1D, GFUS, DDA1, SUPT5H, ZNF668, TRMT2A, SPRN, B4GALT3, B4GALT7, CD276, CPLANE2, PRR14, SLC26A11, CUTA, REXO1, ZFPL1, ADAMTS13, ARSA, TBC1D9B, GALNS, TBC1D13, TMEM198,
ADCK5, CLBA1, SSH3, LRRC41, RAB40C, CD320, ERF, NCLN, MANBAL, ITPA, MYL5, DXO, TAX1BP3, SIRT6, AGRN, CDK5, RAVER1, LIME1, ATP6AP1, NAGLU, DPM2, TANGO2, SEC14L1, INTS1, MOGS,
SCAMP2, DNAL4, DAP, DDR1, ZGLP1, PEMT, SH3GLB2, TESK1, BBLN, NCS1, NAA10, CLCN7, SUFU, MGRN1, NFKBIL1, NECTIN2, STX5, PLOD3, PHF23, LRRC14, SDC3, SAC3D1, CDC42EP1, MAN1B1, HDAC7
